Organism: Homo sapiens
Source: Enrichr library Rare Diseases AutoRIF Gene Lists
Set type: genes associated with a disease
Resource: https://amp.pharm.mssm.edu/geneshot/

Genes (55):
KCNJ10, MBP, POU4F3, MYO15A, COCH, TFAP2A, USH2A, FOXI1, KIT, OTOF, SLC26A4, THRB, TFAP2C, TPO, VIP, GJB6, ANO1, SLC26A5, CSK, CDH23, CDH3, TMC1, DIO3, EYA1, CLPP,
FAU, ACTG1, TG, TBC1D24, DNAJC14, PSD, TECTB, SEMA3D, GSDME, GJB3, NF2, WFS1, SIX1, NKX2-1, DPT, PAX8, TSHR, GJB2, MYO7A, PCDH15, ABR, BOK, PRKCB, KCNQ4, UCN,
FOXE1, NKX2-5, DIO2, INS, ASTL

Set: Enlarged vestibular aqueduct syndrome
